# PMC2896697-425939.f1.xls-DOWN-hsa-mir-338

Organism: Homo sapiens
Source: Enrichr library Rummagene signatures
Set type: gene sets mined from supplementary tables of open-access papers
Resource: https://rummagene.com/

Labelled down (760):
HAPSTR1, ANKRD12, PTPRD, FRMD4A, ERO1A, CECR2, TAOK3, TCF12, RICTOR, IRS2, CPNE3, SH3PXD2A, ZBTB7B, FOXO1, HNRNPD, ZFPM2, PCNX1, NXPH1, TGFBR1, ATXN1, ALDH1A2, RFX1, SRGAP2, ARID2, ACTR2,
ACVR2A, ATG14, DMTF1, CAMK2G, BCL9, CDK12, CPEB2, MAPK8IP1, UBE2G1, ADAMTS3, HCN1, IPO9, RPS6KA3, LMO3, MCF2L, DAB2IP, GDI2, PCLO, KIAA0408, NUDT15, MBD5, BAZ2B, RBFOX1, RNF180, PPIP5K1,
LIMD2, CIT, TOB1, TSHZ1, ARHGEF10L, VAMP2, OSM, SMARCA2, GRIN1, TMTC1, NOL4, CUL2, FAM168A, ENPP1, NR4A3, TET3, NPTX1, PVALB, ARHGAP5, CREBRF, TERF2, STAG2, MECOM, TIMP3, ZDHHC18,
PPP1R3F, PDIK1L, MBNL2, CELSR2, ARMC8, PDGFA, YWHAG, TVP23C-CDRT4, HNRNPUL2, QSER1, MAF, FKBP1A, FAXC, ABTB2, AFAP1, PAN3, PIP5KL1, ARID5B, SIRT1, SLC30A7, TLK1, GATA2, HSPA5, ESRRG, FBXW7,
IGF1, ADM, ASXL1, CEMIP, UBE2L5, OXR1, IKZF1, PTCHD1, SYN2, PDIA6, PRP4K, NUDT4, TMEM170B, TCERG1L, MIPOL1, TARDBP, PBX3, ZMYM3, NSD2, SNX18, ZZEF1, ZNF362, FBXL16, CREB3L1, NTF3,
FGD1, EEA1, PAK4, PHLPP1, TENT4B, HIF1A, GSE1, ARNT2, ATRNL1, CDC40, LRRC4, SRSF10, SLIT3, TIA1, PPP4R1, POU4F1, UBFD1, BAZ1B, NONO, ATP11C, FBXO8, NRP1, BACH2, HIC2, SALL1,
ATP2C1, TAF4, ELAVL2, FAM168B, FAF2, ONECUT2, ZFHX4, NUFIP2, N4BP2L1, BPTF, NFKB1, AP3M1, HOXA10, TBK1, RNF44, ING5, KIF3A, PICALM, OSBPL3, HTR2A, AHCTF1, SATB2, CA2, PPP1CB, STARD13,
TANC2, YY1, DNAJC6, RBBP5, HHAT, RAB28, LGALSL, CCNL2, RNF144A, MEF2D, LRATD1, PDPK1, ZBTB10, CALM1, PTPN21, BAMBI, CLTC, MARCKS, MGAT4A, PNRC1, TSHZ3, SYVN1, B4GALT5, OCIAD1, ATRN,
HDAC4, PDGFB, CDK5R1, SLC35F1, OTX2, SGK3, HOXB2, SMPD3, ANKRD10, CSMD1, AMOTL1, ETNK1, DDX46, RB1CC1, TNFRSF1B, OSBPL8, MYCN, HOXA3, DCUN1D3, GOLM2, MAP3K20, ID4, SRGAP3, RGS7, DYRK4,
ID1, KLHL24, TEAD1, DLX6, INTS6, EP300, CNOT6, MAFB, SENP7, KAT2B, MACROD2, LARP4, TRPS1, PRDM10, QKI, SYNJ1, SP6, LDB2, WIF1, HDAC9, ATP10D, ESYT2, PANK1, MTUS1, UBE2L3,
DDX3X, FAM234B, TSC22D2, BNIP5, FERMT2, RBM33, ATXN7L1, PPP3CA, SLC6A1, RUNX2, MTMR6, ARHGAP21, CNTN4, ADAMTS18, ANKH, SNAP29, ZNF507, LYPD6, GFRA2, CTBP2, ST8SIA3, RSBN1, BDNF, KDM5B, NTN1,
BRF2, VSIR, CHSY1, BTBD3, ROR2, LRRCC1, CALM3, PI4K2B, CD82, DHX40, GRIA4, PLAGL2, SULT4A1, COL4A5, COG3, TEC, GRK3, SLC6A17, MEIS2, ARIH1, ADAMTS6, SOX4, GTPBP2, CNOT6L, PLA2G3,
LRCH4, ETS1, ARHGAP20, H3-3A, SS18L1, NHS, SRSF8, RRM1, KDM4B, B3GALT6, PKNOX1, HSPA12A, ASTN1, SPOP, PTAR1, KCNC1, GNG12, ZDHHC21, SF3A3, TSPYL4, U2SURP, MYT1L, NDFIP1, RBFOX2, CREBBP,
SLF1, PLXNB3, ZNF292, FBXO33, PEAK1, RORB, CAMTA1, CTTN, VPS4B, BCL11B, WDFY3, IMPACT, EYA1, KLF12, PTCH1, JPT1, USP15, PAPPA, SP2, KLF2, WDR33, HORMAD1, PDE4B, NLGN2, CDON,
SERTAD2, BCL2L11, NIPBL, LRRC7, FMNL2, CYP26B1, TNPO1, ADGRF5, DYRK1A, ESRP1, PPARGC1A, ARHGAP32, BNC2, ENAH, PHF20L1, NR1D1, RSPH3, SHANK2, USP25, PPFIA1, WNK1, ARL8A, TSPYL5, EPAS1, TBC1D8,
UBE2Q1, RIC8B, NPAS4, TGOLN2, ZNF830, ANKS1B, AMMECR1L, CCN2, VGLL4, PATL1, CSNK1G1, ZNF609, RHEB, TPRG1, LRP2, FAM76B, GOLGA2, NUP153, FBXO45, PPP1R21, ARHGAP35, PABIR2, UPK1B, CUL3, DLAT,
COG2, LIMK2, GABRG2, RBX1, TRAF3, FZD7, DOCK3, SNX6, LRRC59, ZBTB18, ZNF706, RPRD1A, CBX3, MON2, AZI2, SOS2, FOXJ3, ZNF770, FEM1C, DDX5, IKZF4, PCDH17, KMT2C, GABRB2, LIN54,
SLC23A2, PUM1, RING1, APPL1, YBX3, CSMD2, MEIS1, FAABTP, AP1B1, ZCCHC24, RBMS3, TTC39B, PIP4K2B, DLG2, PPP1R1A, MECP2, GATA3, EBF3, FAM193A, PHACTR4, NTPCR, FOXD1, KCTD15, SPRY2, UHRF2,
MEGF9, SPTBN1, PKN2, CIRBP, FNDC3B, PIK3C3, DUOX1, MAGI3, ERRFI1, ATRX, IPPK, USP7, CDC42BPA, NR5A2, SYT1, COL5A1, ATXN10, POGLUT3, GATAD2B, DNAJC21, PTPRB, RALGAPB, TENM1, MACIR, CD9,
NAB1, ARNT, JMJD1C, SETD1A, ANP32E, CCSAP, CADM2, EN2, PYGB, SPTSSA, HECTD4, NOTUM, WNK4, SP3, PTPN9, TFEC, CPLX2, YAF2, GCNT2, AXIN2, CRAMP1, SLC35G1, NBEA, SGIP1, TNRC6B,
TBX2, CDK17, SAFB, PCGF5, YRDC, CAST, KCNMA1, DLEU7, CCDC6, LRP1, ARHGEF9, NPAT, ZFX, FGF9, DAZAP1, CHL1, SLC35F5, VEGFC, PSD3, HMGB3, PLEKHA5, TVP23B, NNT, BPNT2, PJA2,
DGKG, ZBTB44, ADAM17, DLL1, EGR3, MRTFB, WASF1, NCK2, SSX2IP, YES1, TVP23C, AAK1, ADGRA2, RNF114, JAZF1, PLD3, BCL2L15, MN1, DAAM2, RNF139, TANC1, TIMP2, SNRK, TBR1, BRPF3,
BICD2, LUC7L2, RPF1, EDEM3, CRISPLD2, NTRK3, CDYL2, PLXNA2, RAPGEF5, FKBP1C, FRS2, BICRAL, KATNBL1, FRMD4B, CNR1, TBC1D12, TMEM242, MACF1, HIPK2, PRRC2C, FOXN3, RLF, HOXC8, AEBP2, CPEB4,
DMD, WAPL, TSPAN7, BCL11A, KL, CD28, UBASH3B, TAF6, GULP1, SELENOI, LRRTM3, MSRB3, ARFGAP3, DLC1, DICER1, AGPAT5, TRPC1, ZNF148, PTPRM, MRPS25, ZFAND5, RAB14, PPP2R5A, GLYR1, BTG3,
GRPEL2, BEX1, GRB10, MTMR12, BAHCC1, H3-5, SUB1, GRM7, KCNMB2, KCTD9, TRIM33, FGFR2, BCORL1, PPM1B, RGS7BP, RBM27, MTF1, RAP2C, FAM222A, DCUN1D4, KCNJ3, CALCA, ZFAND3, NNAT, SPRY1,
PAIP2, NIBAN2, HOXB3, RAB6B, SS18, CPEB3, DCAF12, RUNX3, ETS2, PDPK2P, RAB22A, PAFAH1B1, FANCM, R3HDM2, IREB2, SCAMP1, UST, ABL2, SPAST, VAPB, NSF, MED13, PRDM15, GOSR1, ITCH,
FBXO11, TSPYL1, MTPN, CXCL12, DES, RCSD1, SKP1, TTC33, ARAP2, SEMA6A, SRCIN1, ATG9A, SPRY4, SLC25A12, CBFB, DIPK1A, ASAP2, KDR, RUSC2, ATXN7L3, LMO4, MNX1, TMEM229B, SEPHS1, NSMCE4A,
MSL2, RND3, AKAP12, AHR, NOVA1, EIF4E3, RAB1A, PHC3, ARID4B, KIAA1549L, AZIN1, CEP20, NETO1, FBXO30, RAPH1, C8orf44-SGK3, THRB, DGKB, SH2D1A, GOLT1B, DAGLA, PTP4A1, OAZ1, ARHGEF7, PDGFRA,
SYPL1, NAA25, MSN, ARL5A, ZNF831, SRC, ATP2B1, KLF11, TASOR, NEGR1, AMOTL2, NCOA3, CAMK2A, KRAS, SLC40A1, BEX2, PPP2R5C, WDR47, B4GALT7, TSPYL6, SNX30, SRSF2, IRF6, UBL3, EML1,
ADGRL2, ABCC5, MBNL1, CUL4A, DNM3, NCOA1, KLF13, SLIT2, PFDN4, ZNF236, ARPC1B, TBX18, NF1, HELZ, LFNG, KRT77, MIDEAS, FAM135B, ARGLU1, PIK3CD, AMMECR1, KCNN2, MINAR1, CHTOP, HMOX2,
PTPN11, CDV3, PPP6R3, RGMB, ZBTB39, SEC24A, MTSS1, BCAT1, EYA4, MAPK1

Study: PMC2896697
